cdx4 (caudal type homeobox 4)
Danio rerio, UniBind robust binding sites

Method: ChIP-seq peaks with a well-placed motif match, within 1000 bases of a transcription start site

Genes with a site, most supported first (1989):
rasa3, appa, farp1, si:ch73-271a5.1, ENSDARG00000117575, 5S_rRNA, spry2, fn1b, cnppd1, gtf3c3, ube2f, lancl1, mxb, ENSDARG00000089090, LOC137489738, zgc:112980, zgc:136472, ints15, crfb15, ttyh3b, iqce, pla2g12a, gne, ENSDARG00000117482, mtmr7b,
mtus1b, pcm1, tma16, fnip2, zbtb5, tll1, rapgef2a, pax5, ldb2b, slit2, sh3d19, fbxw7, tmem131l, fhdc1, synpo2b, ndufb6, si:ch211-202n12.2, anp32b, trmo, spag5, pspc1, dnajb14, snapc3, psip1a, lig4,
zic2b, ubac2, lsm6, dclk2a, fam193a, htt, si:ch211-89o9.6, si:dkey-56e3.3, timm10, slc43a1b, smu1b, septin3, si:ch211-214c7.5, atp11a, itsn1, cryzl1, gstcd, papss1, otx2a, ugp2a, jag1a, rab3da, si:dkey-121b10.7, cldnd1b, aptx,
noazfp, smdt1b, si:ch211-202h22.8, khsrp, vps54, zgc:158803, LOC108190743, ENSDARG00000113332, ENSDARG00000117824, dyrk1aa, smad4a, tfpil, unm_sa41569, mier3a, pnx, hic2, tor4aa, pla2g3, ror2, nfil3, zgc:114200, ca9, chd1, psd3l, osbp2a,
pstpip2, anxa3b, si:ch211-243g18.2, urm1, si:dkeyp-68f6.3, fam163ba, si:ch211-264f7.2, exd3, inip, sigmar1, galt, trappc13, pum3, apbb1, sppl3, ppp2r2ab, tmem230a, golga7, plpp5, fbxw11b, kcnip1b, npm1a, LOC137496629, slc25a1a, ilk,
grik1a, trim47, slc9a6b, LOC103911751, mir192, mir194a, si:dkey-30j19.3, si:dkey-250d21.1, trim37, rabgef1, hunk, nsun5, ripk4, styxl1, prr11, pora, ovca2, or41a1, or80a1, ubl3a, uspl1, mrpl48, rab6a, usp25, serpinh1a,
ENSDARG00000117767, foxred1, ENSDARG00000054261, zgc:113625, orai1b, actr1b, fgfr1b, stc1l, si:ch73-215f7.1, acads, hip1ra, scarb1, ved, atg7, rbms2a, nr1d4b, rargb, mir196c, hoxc6b, gata2a, gtpbp3, larp6b, gadd45ba, pde4cb, si:ch211-43f4.2,
si:ch211-253b8.2, krt99, sp2, arrdc2, tmem259, elavl1b, rap1ab, spata1, tada3l, arpc4l, uba3, dido1, magi1b, adamts9, prickle2b, thoc7, foxp4, mdm4, nfasca, rbm39a, nfs1, si:ch211-15p9.2, syt6b, timm17a, ccdc120b,
tmem51b, ppcs, foxj3, acad9, iqsec1b, fam120a, LOC141376620, si:ch211-220m17.5, dhrs3b, arhgef10la, ace2, scml2, tpcn3, ier2b, nacc1b, si:dkey-238i5.2, inka1a, gpx1a, sort1a, psma5, elk4, zgc:112255, p3h1, ap5b1, si:ch211-222l21.1,
mrto4, aldh4a1, her15.1, rps23, clasp1b, ldb1b, afmid, pycr1b, rfc4, sos1, dhrs7cb, si:dkey-94l16.4, tob1b, pemt, mazb, taok2b, nif3l1, mapk7, vkorc1, ca15b, si:ch211-131k2.2, aarsd1, adoa, ppp1r9bb, coxfa4b,
tut1, eef2k, rac1a, si:ch73-30l9.1, si:rp71-19m20.1, pelo, ppp1cab, lsm5, foxh1, mto1, hexim1, znf281b, pcgf5b, htr7, ch25h, acta2, atad1b, ccz1, trrap, tom1l2b, gucy2cb, tnrc6ba, si:ch211-141o9.10, arsg, ENSDARG00000104629,
snx11, wnt3, polr2a, si:dkey-219e21.4, asb3, chac2, calm2b, mta3, ppm1bb, zeb1b, msl1b, chmp2a, hoxb8b, si:dkey-11c5.14, hoxb1b, nbr1a, etv4, cd37, kcnk1a, gpam, nat9, si:dkey-49c17.2, llgl2, si:ch73-127m5.1, ptprea,
bccip, dydc2, polr3a, ndr2, gsta.1, ENSDARG00000074488, eloal, fbxo9, eml4, si:ch73-193i2.2, LOC561377, timm23b, ncoa4, c1d, etaa1b, meis1b, dldh, mcfd2, ttc7a, epcam, plekhh2, thada, cpxm1a, ENSDARG00000117490, prepl,
camkmt, ube2d3, gabra2a, bltp1, letm1, mark3a, si:rp71-84b10.3, bag5, fignl1, marchf8, mtg1, hkdc1, kifbp, pik3ap1, ccsapb, si:dkey-162b3.5, tbp, zgc:153169, rab1ab, msx3, adam8a, pkd2l1, pcbd1, si:dkey-192p21.6, papolg,
bcl11aa, rin2a, asrgl1, wbp1la, tacc2, chst3a, pax2a, trmt2b, dnajb12a, ppa1b, pald1b, rps24, lrrc18a, wdfy4, arhgap22a, mapk8a, six6a, ENSDARG00000117720, rtf1, ndufaf1, ccdc28b, ism1, sptlc3, slx4ip, agpat4,
erlec1, lgmn, cnih1, si:ch211-67f24.11, atl1, nin, frmd6, zgc:172136, si:ch73-49k17.5, vsir, dact2, fhip2a, si:dkeyp-2e4.5, si:dkeyp-2e4.3, tslig1, khdrbs1a, syf2, marcksl1a, slc29a1a, nid1a, znf518a, ventx, pwwp2b, aurkb, cdx1a,
gstp1.2, snx25, slc25a51b, gnpda2, ap1ar, lbx2, si:ch211-163f17.1, tubb4bb, si:ch211-198i6.2, hnrnph1, trpt1, brd8b, eif1ad, tmco6, hmgn6, st3gal5, tmem129, commd5, thoc2, magt1, si:dkey-102m7.3, LOC137487655, phox2bb, aldob, slc43a1a,
med19a, nr3c1, arhgef37, ppargc1b, g3bp1, sparc, b4galt7, tmed9, eef1g, tsc22d3, psmd10, nxt2, tstd1, mrpl11, pfdn6, ubl3b, rap2c, ccdc160, phf6, ints6l, cd40lg, si:ch211-143l19.3, si:ch211-143l19.2, slc25a43, lnx2b,
si:ch211-231b5.9, chic1, rpl39, LOC137487656, c1galt1c1, wnt8a, ENSDARG00000105311, gabrp, srpx2, ctso, rnf130, elf1, drp2, mid1ip1l, ENSDARG00000117777, eif4ea, ENSDARG00000078423, scyl1, si:ch211-276i12.9, mascRNA-menRNA, rapgef2b, psph, si:dkeyp-97b10.3, mmp28, neu4,
ankrd49, mre11a, ece2b, tfdp2, pgm2l1, dmac2, mrps22, egln2, ap2s1, tenm4, prcp, si:ch211-197c20.3, ndufc2, strn4, scn2b, si:ch211-116o3.5, nectin3a, rskra, flot2b, tyw1, hip1, cul5a, vmp1, zbtb16b, arhgap32a,
si:ch211-229d2.5, plekhg2, cox7a1, aldh3a2a, sik2b, c1qtnf5, nlrx1, mark4b, zgc:154093, zc3h4, LOC110437905, vma12, poldip2, gosr1, rflnb, cluha, hif1al, slc43a2a, polr1g, capns1b, serpinh1b, gdpd5b, wsb1, si:dkey-1m11.5, si:ch211-63i2.1,
sst1.2, si:dkey-23k10.3, nphs1, psenen, hspb6, lypc, slc25a36b, pxylp1, slc8a2b, LOC100535121, anapc15, sfrp2l, irx2a, hace1, arnt, slc52a3-2b, ctnnb1, trim71, tcaim, cep192, flot1b, vars1, atp1a3b, LOC137488009, zgc:174888,
cdc42ep5, nradd, zyx, m6pr, ccdc106a, rxrbb, sp8b, hdac9b, hoxa10b, mir196d, hoxa2b, pals2a, gnl1, nbn, gtpbp10, si:ch211-261d7.3, zgc:66448, tbc1d31, rbfa, zgc:136493, bcl3, arhgef1, esrp1, trim35-45, tex10,
si:ch211-197h24.6, steap4, nmt2, mettl25b, isg20l2, ctss2.2, onecutl, ldlrad4b, rbp5, cdc42l, pnisr, zgc:172323, fhl3a, dnali1, snip1, zdhhc18a, rcc1, si:dkey-34d22.1, cited4b, ENSDARG00000117220, gdf6a, ebag9, zgc:77056, tmem42a, cenpw,
si:ch211-195p4.4, mettl6, si:dkey-242e21.5, pycard, polr3glb, thbs3a, si:dkey-7j14.6, adam22, psma2a, mrpl32, LOC100149761, otud7b, bola1, si:dkey-152b24.7, pbx2, brd2b, iglon5, grinab, nr0b2a, kcnk10b, plcb1, crls1, fndc4b, coq8ab, zbtb24,
fzd3b, sptssa, baz1a, si:ch211-185a18.2, si:ch73-34c17.4, hnrnpua, khk, ankef1b, brms1la, ptp4a2a, nid2a, fhl5, manea, syne3, si:dkey-219f18.2, si:ch211-248a14.8, hspa12a, zgc:65997, ifit16, LOC108179765, selenon, plb1, mrpl57, ttc7b, calm1a,
nrde2, mis18bp1, pkdccb, bahd1, pomt2, dhx32b, klf11b, smyd2a, pals1a, mboat2a, dnmt3ab, hadhab, si:ch211-180n24.3, ENSDARG00000117332, nkx2-9, ccdc88c, zgc:174356, ubr1, nkx2.4a, otx2b, si:dkey-166f24.2, ap5m1, exoc5, naa30, tmem63c,
zgc:171599, zgc:113372, galnt16, znf982, si:ch211-168d23.3, asb2b, tars3, garre1, si:dkey-205h23.1, pkma, ENSDARG00000110183, clns1a, capn5a, dut, cyp1a, gcsha, pdp2, terb1, si:dkeyp-1h4.9, fgd4a, nup205, fam107b, mtss1la, selenoo1, polr3b,
si:ch211-245j22.3, lrriq1, ampd3b, trhr2, si:dkey-102f14.7, siah1, ppcdc, LOC137488380, LOC137488381, LOC137488382, ENSDARG00000117246, tle3a, agk, ighmbp2, bida, slc38a8a, edc4, nudt21, si:ch211-212b13.1, serf2a, sema4ba, kti12, tspan18b, mafa, si:ch211-220f16.2,
cd151l, mvda, cyba, si:dkey-145c18.5, fyrd1, si:dkey-22o20.2, yap1, caprin1b, mapk6, si:ch211-235f12.2, leo1, scg3, tnfaip8l3, ccnp, LOC100332250, aplp2, dhx34, qser1, dvl3b, si:ch211-14c7.2, foxa3, st3gal4, cd276, ubl7b, p2ry1,
atp5if1a, zdhhc3b, ehmt2, dgat1a, ggcta, stpg1, eif1, wipf2b, si:ch211-264f5.8, si:ch73-367f21.5, rxrba, sf3b4, ubap2l, ash1l, setdb1a, ndufv1, si:ch211-171h4.3, olah, seh1l, sh3bgrl3, tbxta, cited4a, LOC137488583, snrnau11, sf3a3,
rpl15, nkiras1, snx10a, cbx3a, p3h4, vps52, rps18, spaca4l, cratb, creb5a, tax1bp1a, hibadha, mir196a-2, hoxa9a, ENSDARG00000100358, ENSDARG00000103862, as.8507, npy, si:ch211-155k24.9, ngly1, nutf2l, znf516, atp9b, ENSDARG00000070800, ENSDARG00000102035,
grb10a, rit1, thbs3b, txnipa, eya3, sdhaf3, dtnbp1b, ints3, zbtb12.2, sh3bp5lb, mgat1b, tent4a, med10, kpna6, ppp1r10, abcf1, fam49al, yars1, zbtb10, fabp4a, hpca, galnt4, elp2, abitram, rnf19b,
ilf2, sem1, nfyc, zgc:110239, fabp3, si:ch211-285e16.9, ENSDARG00000109996, eloa, ptdss1b, tpmt.1, tfap2e, zgc:113452, si:ch73-40a17.7, irf4a, tmie, mul3, thoc1, usp14, klhl27, gpt, mir133a-1, phb2a, sst2, mier1b, czib,
prdx1, ephb3a, st6galnac5a, slc35a3b, imp3, sdr16c5a, agfg1b, xrn1, gk5, ptprfb, pbx1a, glula, palmda, si:ch211-267e7.3, olfml2bb, rxrga, odr4, tpra, lyrm4a, bmi1b, selenof, amotl2b, csnk1g2a, si:dkey-218h11.7, slc12a7a,
nr2f6a, angptl4, slc7a14a, toe1, si:ch73-382f3.1, LOC100150236, cdh6, si:ch211-207d6.4, elocb, tmem70, jph1b, si:ch211-209l5.1, ENSDARG00000117501, mycb, faim2a, nrbp2a, prpf4ba, si:dkey-154p10.3, klf17, ankrd45, dhx9, pak2a, nrd1a, gadd45bb, pex19,
elavl1a, copa, pcp4l1, dhrs1, si:ch211-14a17.10, rnf212b, epha4a, zgc:110158, oc90, dnaaf11, itgb1b.2, zeb1a, nlrb5, ENSDARG00000068431, ncapd2, alg3, gpsm2, prpf38b, pax3a, ftr24, hes6, cactin, zcchc2, exoc3, ahrrb,
ENSDARG00000112703, vapal, tmem200cb, ftr65, slc16a10, gpr63, si:dkey-121j17.6, ube2j1, lats1, scara5, zgc:101562, amd1, cdk19, papola, galca, lgals8a, cyp46a1.1, stxbp6l, fam177a1b, ints7, grcc10, LOC137488747, ches1, calm1b, si:ch211-173b9.6,
mir206-1, si:ch211-101l18.8, nme6, syne2a, rasl11b, LOC108180337, SNORA27, LOC137488760, LOC137488761, ociad1, si:ch211-14g4.4, epha7, cep135, si:dkeyp-117h8.11, mthfd1l, si:dkey-25e12.3, rwdd2b, lyset, kif26aa, si:dkey-1h6.6, dll4, vps18, srsf5b, acot20, ywhaqa,
asap2b, cpsf3, rnaseh1, sash1a, adgb, si:ch73-257c13.2, erh, kcnf1a, atf6, ptgs2b, znfl1k, gorab, pde4dip, slc25a24, elp3, znf395b, cnstb, fbxo16, ptchd4, gje1a, adgrg6, atf3, nsl1, tatdn3, vash2,
si:ch211-243j20.2, mpv17, hey2, snx9b, unc93a, lin9, gzf1, napbb, taar13e, fosab, hadhaa, hadhb, naa20, hsp90ab1, slc35b2, LOC100330838, mia3, naprt, si:ch1073-287p18.1, stard4, zgc:171220, si:ch73-299h12.1, si:ch73-299h12.6, zgc:113348, si:ch73-299h12.8,
hnrnpabb, si:ch73-127k6.2, notch1a, haus1, rpl37, mrps2, nr6a1b, arhgap24, rax, si:dkey-184p9.7, zmat1, ubap2a, nop56, mlnl, zgc:64106, tpgs2, zgc:162344, nsmfa, phpt1, vps29, dnai1.1, si:dkey-112m2.1, smpd4, med15, hpse,
dusp4, slc26a1, efna5a, ank1b, lifrb, ccdc61, sdhaf1, si:ch211-191j22.3, nadk2, LOC137488874, myo5b, bud13, si:dkeyp-69c1.9, cadm1a, nfrkb, ppme1, sms, ENSDARG00000020811, caln2, ankhd1, si:ch211-123o7.6, esrra, zgc:165604, fabp6, snx12,
ca4c, cd74b, wdr55, prr7, cox7b, aldh3a2b, med31, LOC137488889, LOC137488888, nsrp1, tcerg1b, aff4, brcc3, cmc4, spry4, kctd20, si:dkey-15h8.10, si:dkey-15h8.13, LOC101884748, si:dkeyp-79b7.6, znf1144, si:dkey-4c15.11, si:ch73-92e7.4, si:dkey-20i20.15, lmnb2,
zgc:195170, atcaya, loxl5a, myo9bl, dnase1l4.2, ENSDARG00000093111, gpd1b, ENSDARG00000089720, si:dkey-253d23.9, rad54l2, si:dkey-42i9.17, enc3, mettl21a, si:ch73-2d23.1, ccnt2b, tmem163b, ahr2, aox6, ankmy1, lpla, ier5, atpaf1, si:ch211-197g15.9, hsd11b1la, micos13,
mbd3b, tcf3b, ssbp4, ubxn6, b3galt2, polr3f, ENSDARG00000041708, mcrip2, gde1, tmem186, dre-mir-216a, mir217-1, dre-mir-216b, cbx6a, add3a, mxi1, si:dkey-169i5.2, armh3, srfa, polr2h, dnajc19, l1camb, fbxo30b, tcp1, rab5if,
slco4a1, ENSDARG00000117706, mapre1b, zgc:171775, eif4ba, foxp1a, sac3d1, ndnl2, samd10b, nkain4, ndrg3b, rnd1a, si:ch73-390p7.2, nucks1b, si:dkey-3l8.8, ebp, atp6ap1lb, kctd6b, tnnc1b, usp19, ENSDARG00000037517, dpm1, zgc:154075, her12, her4.1,
her4.2, rcc2, igsf21b, phc2a, rerea, ptpn11b, dre-mir-429, mir7149, si:dkey-21o19.3, ENSDARG00000079148, si:dkey-31b16.16, sdf4, rca2.1, galnt6, dtx3, phf8, si:dkey-203c4.2, si:dkey-246i21.1, tmem201, phip, rps12, zgc:153284, ENSDARG00000117366, si:ch211-148l7.4, slc41a3,
hoxc3a, mir196a-1, ENSDARG00000096956, hoxc9a, si:dkey-81p22.14, hoxc8a, hoxc6a, hoxc4a, hnrnpa1b, cbx5, ints11, cptp, bcas1, nfatc2a, ENSDARG00000117352, stk35, pdyn, LOC103909721, ppm1ka, znhit6, si:dkey-192l18.9, si:dkey-192l18.10, si:dkey-192l18.12, pcolce2b, abi1a,
si:dkey-197c15.6, topbp1, otulina, LOC100001665, ENSDARG00000095829, cyribb, lztfl1, terf1, dok6, ptgdsb.1, pip4k2aa, mllt10, zgc:112332, si:dkey-73n8.3, relch, sulf1, csrnp1b, slc22a13b, plcd1a, ctdspla, cst14a.1, gramd1c, boc, wasf3b, rpl21,
si:ch211-140b10.6, ropn1l, dap, hnf4g, tcf24, ythdf3, klhl24b, phc3b, rpl22l1, fndc3bb, zmynd11, nrros, si:ch211-282b22.2, abcd4, rbbp8, sbk1, telo2, metrn, mss51, mpripa, gfod1, gorasp1b, ttc21a, top1mt, ENSDARG00000099058,
prickle1a, mrps35, eps8l2, snx22, snx1a, sv2, snupn, ubap1la, ptdss2, myo5ab, prdm11, phf21ab, si:ch211-239b20.2, wu:fa25f02, ca5a, drc7, acte1, mpped2, pax6a, kiaa1549la, ovch2, far1, parvaa, slc25a18, galnt18a,
si:ch211-176l24.4, uqcc6, tdg.2, tdg.1, si:dkeyp-19h3.9, acanb, actr6, ENSDARG00000045824, gramd4b, ergic2, si:ch211-127m7.2, wnk1a, erc1a, ush1c, osbpl5, cpt1ab, mir210, aass, rassf8a, lamb1a, lactb, rps27l, gabarapl2, tmem231, spire2,
ENSDARG00000091728, ENSDARG00000111753, si:dkey-108k21.19, ENSDARG00000094154, ENSDARG00000111934, ENSDARG00000068941, ENSDARG00000112954, zgc:194989, ENSDARG00000114534, ENSDARG00000114370, ENSDARG00000110812, ENSDARG00000113399, si:dkey-261m9.7, si:dkey-261m9.6, si:dkey-261m9.12, ENSDARG00000113481, LOC562630, lsm14aa, mphosph6, zgc:173552, si:ch211-113a14.15, si:ch211-113a14.20, si:ch211-113a14.27, ENSDARG00000113707, si:ch211-113a14.24,
ENSDARG00000070297, zgc:174288, ccdc134, ENSDARG00000039752, si:ch73-211l13.2, tcf20, prr36b, si:ch1073-210e22.1, mif4gdb, xpo6, si:dkey-56d12.4, spns1, si:dkey-93n13.2, si:ch211-152f6.6, phospho1, lasp1, st8sia6, eps8l1a, pold1, kat2a, dnajc7, cbx4, e4f1, zgc:113333, ciao3,
atxn7l3a, coxfa4a, tlcd3ba, zgc:112038, cdc27, kansl1b, atp5mc1, hoxb10a, mir196b, hoxb9a, si:ch211-72a16.11, hoxb8a, hoxb7a, hoxb3a, hoxb5a, hoxb4a, mir10c, si:ch73-4e5.1, cbx1a, copz2, pdgfbb, cbx6b, zgc:171506, si:ch211-256m1.10, ankrd54,
pigq, emp2, usp7, septin12, eef2kmt, eif3d, ccndx, rn7sl1, si:ch211-229o8.4, med25, LOC569097, ddx42, rnf113a, snrnp70, kcnc3a, fthl27, fthl28, tnnt1, si:ch211-195b15.9, nosip, aoc2, si:dkey-283b1.7, ier2a, psmd11a, cdk5r1a,
dctn5, glyr1, rps11, LOC137490805, LOC137490806, znf281a, epn2, smurf1, card11, lfng, nudt1, mrm2, gpr146, snrnp25, polr3k, dnajb1a, rsad1, epn3a, cdc42ep4a, slc27a1a, LOC566011, unm_sa33314, LOC137490810, rac1b, si:ch211-189a21.1,
usp36, si:ch211-165g14.1, si:ch211-110e21.4, mettl23, jmjd6, slc25a17l, ENSDARG00000113107, msgn1, si:ch211-51e12.7, slc38a4, nudt4b, mrpl42, cpsf6, nap1l1, zdhhc17, si:dkey-224k5.12, rassf3, ssbp1, si:dkey-14d8.23, si:dkey-14d8.22, foxm1, rhno1, lyrm5a, foxp2, tmem168a,
si:dkey-267p21.2, lta4h, ttll12, scube1, ovch1, si:dkey-153k10.14, cped1, si:ch211-161n3.3, net1, mrps33, zcrb1, pphln1, cmasa, akr1b1.1, si:dkey-14k9.3, slc26a5, ube2h, btg1, tcp11l2, tmpoa, cwf19l1, klhl42, cdpf1, rps16, si:ch211-91g3.4,
ENSDARG00000098436, acss3, llph, mdm2, trhde.2, alg12, brd1a, zbed4, celsr1a, si:dkey-72l17.5, si:ch211-142b24.6, ENSDARG00000100673, ENSDARG00000090998, si:ch211-161m3.4, zgc:152938, si:cabz01021430.2, si:ch73-266f23.4, si:dkey-262g12.7, trim24, ftr51, ciz1a, hspb1, prdx4, elac1, zgc:153352,
nos1, ypel1, h2az2a, taok3a, susd2, tchp, ankrd13a, git2a, pxmp2, coro1ca, limk2, las1l, nono, radx, atrxl, prps1a, si:dkey-125i10.3, cwc15, kat5a, fam76b, rnf128a, gps2, phf23a, emid1, mrpl41,
pnpla7b, wu:fa19b12, slc33a2, fam219ab, cyb561a3a, drd7, zgc:113436, ogfod2, nsmfb, traf2a, usf1l, ENSDARG00000110885, hmbsa, ruvbl2, sh3glb2b, dpm2, slc25a25b, fbxw2, LOC137495803, LOC137495806, LOC137495805, med22, rpl7a, dab2ipb, si:ch211-254o16.1,
gfm2, enc1, fcho2, ptcd2, efnb1, micu2, rhogc, crx, h3f3c, si:ch211-284e13.9, fras1, si:dkey-193c22.1, vcp, ncor1, pigl, cenpv, p2rx5, mir144, dre-mir-451a, si:ch211-207c6.2, ctsla, si:dkey-146l2.3, sv2ca, zgc:110626, mef2cb,
ptar1, mrps30, ENSDARG00000100423, taf6, sat2b, naa38, rangrf, wdr36, pja2, slc31a1, si:ch73-158n7.2, vps37d, clip2, gtf2ird1, tmem132e, rab14, prdm12b, si:ch73-274k23.3, pappab, brd3b, col27a1b, zgc:114041, cplx4b, her1, eif2b1,
si:dkey-204g14.5, znf1005, marf1, orc4, tgif2, acvr1bb, st3gal3a, gad1b, obi1, zgc:113227, map3k20b, dzip1, abcc4, si:ch211-181l5.5, sox21a, ift56, ube2g2, cep20, mir10d, gulp1b, stk24b, slc15a1b, mcm6, etv5b, tnrc6c2,
stx8, psmd12, nprl2, nol11, glulb, stk25a, amotl2a, si:ch73-14h10.2, tbc1d23, ptmaa, meltf, lrrc40, insl5a, ak4, jak1, dock7, si:ch211-90h23.2, cyldl, zc3h3, hsd17b7, rgs4, ENSDARG00000101275, zranb2, si:ch211-273l18.4, tubgcp5,
nipa2, nipa1, pfdn5, si:ch211-233b16.6, ruvbl1, eefsec, rad18, tex264a, glyctk, frmd4ba, chl1b, cenps, ca16b, igfn1.2, igfn1.1, wnt2ba, st7l, mov10a, capza1a, ngfb, ppp4r1l, rab22a, raly, mych, uqcc1,
hyal2a, ddx27, cbfa2t2, mbd6, ddit3, mims2, zgc:63470, lpcat4, nop10, si:ch211-63p21.1, si:dkey-23a13.4, si:dkey-23a13.1, si:dkey-23a13.15, ENSDARG00000102806, si:dkey-23a13.18, si:dkey-23a13.17, si:dkey-23a13.19, si:dkey-23a13.22, hist2h3ca1, si:ch73-368j24.4, hist1h2a6, zgc:112234, ENSDARG00000105345, ENSDARG00000105366, ENSDARG00000105483,
si:ch1073-159d7.3, si:ch1073-159d7.6, si:ch1073-159d7.2, ENSDARG00000103015, si:ch1073-159d7.4, ACEA_U3, U3, selenos, asb7, lins1, zfand6, sdhaf2, abhd2a, kif7, mespaa, mespba, pax6b, btr04, dbx1a, slc6a5, men1, rtn3, mta2, taf6l, rgs12a,
si:ch73-41h24.12p, man2b2, prox3, si:ch73-335l21.3, si:ch73-335l21.2, ntn5, tnfsf12, rbm4.3, rbm4.2, ptgr1.2, nelfa, nicol1, btr09, calb2b, krcp, mark2b, rcor2, b3gat3, sb:cb1058, zgc:101765, majin, badb, mtm1, cd99l2, gal3st4,
tnk1, LOC137490280, sox6, slc7a6os, acd, gtf2a2, foxb1b, serf2b, aldh1a2, adam10a, mindy2, rnf111, myo1ea, lgr4, cd81a, smad3a, zdhhc1, tppp3, irx5a, syt13, lsp1b, kiaa0232, si:ch73-174h16.4, ncapg2, puf60b,
mcur1, nfx1, gpt2, adamts18, ca7, cdkn1ca, mfge8a, cpt1aa, crtc3, ankrd46b, tmem208, tcf12, znf609b, gramd2aa, neo1a, ccnd1, mad2l1, LOC137496278, zgc:56231, mrpl15, lypla1, fastkd3, rpl34, ppp1r14bb, brms1,
rwdd4, rbpjb, eif4g2a, kars1, rpl13, cyb5b, usp10, ap1g1, dhx15, mettl4, mrpl21, btr12, ENSDARG00000104501, ENSDARG00000075482, zgc:163061, ENSDARG00000115875, si:ch1073-109g21.1, dgcr6, si:dkeyp-117b11.3, ufd1l, cdc45, tmem127, dock5, ENSDARG00000093022, ENSDARG00000101615,
ssuh2rs1, hdac6, irak1, ccdc120a, abt1, plxna3, dennd2c, atp2a2a, acbd6, si:dkeyp-35f11.2, bcar3, gclm, osbpl9, si:ch211-198n5.11, ENSDARG00000111321, plk2b, si:ch73-70k4.1, mpnd, rorca, plin3, sec22bb, notch2, acsbg2, mllt1a, si:dkey-240a9.6,
mknk2b, rexo1, si:dkey-45m5.6, csnk1g2b, si:ch211-133l5.4, LOC108179096, aldh9a1a.1, mad2l2, zgc:153631, suv39h1a, elapor1, mapk14a, mmp9, kcnq2a, prex1, taf10, rhoab, zmynd12, kdm5bb, tcf15, fancc, aopep, foxd5, snrpd3, p2rx4b,
gucd1, gadd45ga, slc15a4, sf3a1, zgc:162200, eif2d, adgra2, inpp5l, zgc:162025, si:ch211-158d24.5, prnpa, praf2, ogdha, sult1st3, ppih, si:ch211-243p7.3, tprg1l, gkap1, hnrnpk, rmi1, kansl3, chmp7, tbx16, adgrd2, mrps25,
chdh, brpf1, bzw1b, U1, prkra, hoxd4a, hoxd3a, mir10b-1, si:rp71-78h1.11, hoxd9a, hoxd10a, hoxd12a, hoxd13a, si:ch211-245l1.1, si:ch211-245l1.2, si:ch1073-470i20.2, scrn3, cirsr, si:ch211-173m16.2, si:ch211-173m16.1, hat1, sp5a, nck2a, carf, raph1a,
nrp2b, mycbp2, crfb2, il17d, zmym2, lypd6b, pgap1, zeb2a, armc8, il1rapl1a, cmss1, asb11, piga, si:ch211-168k14.2, ankrd44, olig2, fundc1, kdm6a, ralba, gli2a, si:dkey-219c10.4, bcs1l, znf142, ikzf2, zgc:136439,
gulp1a, fkbp7, sestd1, ppp1r1c, nckap1, frzb, dnajc10, phgdh, cd302, nme9, ENSDARG00000101774, ENSDARG00000117339, rpl31, cnot11
